cellular response to starvation
Gallus gallus, Gene Ontology annotations

Any process that results in a change in state or activity of a cell (in terms of movement, secretion, enzyme production, gene expression, etc.) as a result of deprivation of nourishment.

Identifier: GO:0009267
Parent terms: is a cellular response to nutrient levels; is a cellular response to stress; is a response to starvation
Child terms with annotated genes: cellular response to nitrogen starvation (4); cellular response to amino acid starvation (38); cellular response to glucose starvation (31); cellular response to calcium ion starvation (3)
Aspect: biological process
Evidence codes: IBA biological aspect of ancestor; IDA direct assay; IEA electronic annotation; ISS sequence or structural similarity

Genes annotated directly (9):
- ALB (albumin): involved in, IEA; ISS
- ATG14 (autophagy related 14): involved in, IBA; IEA
- CARTPT (CART prepropeptide): involved in, IEA; IBA
- INHBB (inhibin beta B subunit): involved in, ISS; IEA
- LAMP2 (lysosomal associated membrane protein 2): involved in, IBA; IEA; ISS
- LOC100859819 (cocaine- and amphetamine-regulated transcript protein-like): involved in, IEA; IBA
- STK11 (serine/threonine kinase 11): involved in, IDA (occurs in hypothalamus) PMID:22771832
- WDR45B (WD repeat domain 45B): involved in, IEA; ISS
- WIPI2 (WD repeat domain, phosphoinositide interacting 2): involved in, ISS

Genes annotated directly: involved in, IEA (26):
- BMPR2 (bone morphogenetic protein receptor type 2)
- FLCN (folliculin)
- PCSK9 (proprotein convertase subtilisin/kexin type 9)
- A0A8V1AFM6
- KRT40 (keratin 40)
- TBC1D7 (TBC1 domain family member 7)
- CLEC16A (C-type lectin domain family 16 member A)
- STK26 (serine/threonine protein kinase 26)
- MTOR (mechanistic target of rapamycin)
- STK24 (serine/threonine kinase 24)
- ZFYVE1 (zinc finger FYVE-type containing 1)
- PPARA (peroxisome proliferator activated receptor alpha)
- LRRK2 (leucine rich repeat kinase 2)
- KLF10 (Kruppel-like factor 10)
- RIPOR1 (RHO family interacting cell polarization regulator 1)
- SREBF2 (sterol regulatory element binding transcription factor 2)
- SIRT1 (sirtuin 1)
- SREBF1 (sterol regulatory element binding transcription factor 1)
- SFRP1 (secreted frizzled related protein 1)
- ELAPOR1 (endosome-lysosome associated apoptosis and autophagy regulator 1)
- TFEB (transcription factor EB)
- JMY (junction mediating and regulatory protein, p53 cofactor)
- FOXO1 (forkhead box O1)
- PDK4 (pyruvate dehydrogenase kinase 4)
- ATG7 (autophagy related 7)
- TSC2 (tuberous sclerosis 2)

Genes annotated directly: involved in, IBA (8):
PAK1, PAK2, PAK3, PAK4, PAK6, RPTOR, RRAGD, VPS41

Further genes annotated to more specific terms (57):
PRKAG1 ATXN3 TRIM32 DEPDC5 SMDT1 FAS SESN1 YWHAG PLIN2 NPRL3 BHLHA15 EIF2S1 SESN3 HSPA5 WDR59 EIF2AK3 RNF152 ZC3H12A MYBBP1A BMT2 PRKAA2 SEH1L RRAGC ITFG2 GATSL3
TBL2 WDR24 MAPK3 SESN4 MCU EIF2AK4 GABARAPL2 PCK1 GPR155 NFE2L2 ATF2 PIK3R4 YWHAZ MAP3K5 SESN2 SZT2 IMPACT ASNS MIOS BECN1 LARS ATF4 A0A8V0YNK0 PRKAG2 KICS2
NUAK2 AXIN1 EIF2AK2 GCN1 MAP1LC3B PRKD1 KPTN
